# perineurial glial cell

Organism: Drosophila melanogaster
Source: FlyBase phenotype annotations (phenotypic class, or the anatomical structure affected)

Glial cell that forms part of the perineurial sheath forming the outer layer of the nervous system. These cells divide extensively to increase in number as the nervous system expands during development (Kremer et al., 2017).

Genes whose perturbation gives this phenotype (1):
- how (held out wings): how<e44> PMID:17178401

Identifier: FBbt:00005153
Synonyms: outer perineural sheath cell; perineurial sheath cell; perineurial sheath glial cell; PNG
Parent terms: is a surface glial cell; part of perineurial glial sheath
